Organism: Xenopus tropicalis
Source: Gene Ontology annotations
Aspect: biological process
Evidence codes: IBA biological aspect of ancestor; IEA electronic annotation

Genes annotated directly (3):
- rad9a (RAD9 checkpoint clamp component A): involved in, IBA
- rad9b (RAD9 checkpoint clamp component B): involved in, IBA
- rhno1 (RAD9-HUS1-RAD1 interacting nuclear orphan 1): acts upstream of or within, IEA

GO term: cellular response to ionizing radiation
Any process that results in a change in state or activity of a cell (in terms of movement, secretion, enzyme production, gene expression, etc.) as a result of a ionizing radiation stimulus. Ionizing radiation is radiation with sufficient energy to remove electrons from atoms and may arise from spontaneous decay of unstable isotopes, resulting in alpha and beta particles and gamma rays. Ionizing radiation also includes X-rays.
Identifier: GO:0071479
Synonyms: cellular response to ionising radiation; cellular response to ionizing radiation stimulus
Parent terms: is a response to ionizing radiation; is a cellular response to radiation
